Organism: Caenorhabditis elegans
Source: Gene Ontology annotations
Aspect: molecular function
Evidence codes: IBA biological aspect of ancestor; IDA direct assay; IEA electronic annotation; IMP mutant phenotype; ISS sequence or structural similarity; NAS non-traceable author statement

Genes annotated directly (10):
- adr-1 (A-to-I RNA editing regulator adr-1): enables, IDA PMID:24508457
- ccdc-55 (Nuclear speckle splicing regulatory protein 1 homolog): enables, ISS PMID:22285439
- eol-1 (Decapping nuclease): enables, ISS PMID:25274815
- lin-28 (Protein lin-28): enables, IDA (has input kin-20; has input lin-28) PMID:25805859; IBA
- lin-41 (Protein lin-41): enables, IDA PMID:30910805
- msi-1 (RNA-binding protein Musashi homolog 1): enables, IMP PMID:24630719; IBA
- pab-1 (Polyadenylate-binding protein): enables, IDA PMID:12214599
- rde-8 (RNase NYN domain-containing protein): enables, IDA PMID:25635455; IBA
- rnp-4 (RNA-binding protein rnp-4): enables, IDA PMID:14706697; IEA; IBA
- unc-75 (RRM domain-containing protein): enables, IBA; ISS PMID:12906792

Genes annotated directly: enables, IBA (103):
- aly-1 (Chromatin target of PRMT1 protein C-terminal domain-containing protein)
- aly-2 (Chromatin target of PRMT1 protein C-terminal domain-containing protein)
- aly-3 (Chromatin target of PRMT1 protein C-terminal domain-containing protein)
- asd-1 (RRM domain-containing protein)
- asd-2 (K Homology domain-containing protein;RNA-binding protein asd-2)
- atx-2 (Ataxin-2 homolog;Sm domain-containing protein)
- B0280.17 (K Homology domain-containing protein)
- C02B10.4 (RRM domain-containing protein)
- car-1 (Protein LSM14 homolog car-1)
- cfim-2 (Cleavage and polyadenylation specificity factor subunit 6;RRM domain-containing protein)
- cgh-1 (ATP-dependent RNA helicase cgh-1)
- clu-1 (Clustered mitochondria protein homolog)
- cpf-2 (RRM domain-containing protein)
- dcap-1 (mRNA-decapping enzyme 1)
- ddx-17 (RNA helicase)
- ddx-19 (RNA helicase)
- ddx-23 (putative ATP-dependent RNA helicase DDX23)
- E02D9.1 (K Homology domain-containing protein)
- edc-3 (DFDF domain-containing protein)
- egc-2 (CCHC-type domain-containing protein)
- eif-2beta (Eukaryotic translation initiation factor 2 subunit 2)
- eif-4A3 (RNA helicase)
- F07D3.3 (RRM domain-containing protein)
- F18H3.4 (Lebercilin domain-containing protein)
- F33D11.10 (RNA helicase)
- F54D1.1 (KHDC4/BBP-like KH-domain type I domain-containing protein)
- fox-1 (Sex determination protein fox-1)
- gld-1 (Female germline-specific tumor suppressor gld-1)
- glh-1 (ATP-dependent RNA helicase glh-1)
- glh-2 (ATP-dependent RNA helicase glh-2)
- glh-3 (ATP-dependent RNA helicase glh-3)
- gtbp-1 (Ras GTPase-activating protein-binding protein gtbp-1)
- hel-1 (Spliceosome RNA helicase DDX39B homolog)
- hrpa-2 (RRM domain-containing protein)
- hrpk-1 (Heterogeneous nuclear ribonucleoprotein K homolog)
- hrpl-1 (RRM domain-containing protein)
- hrpr-1 (RRM domain-containing protein)
- ifet-1 (Translational repressor ifet-1)
- ifg-1 (MIF4G domain-containing protein)
- K07H8.9 (K Homology domain-containing protein)
- K08D12.3 (CCHC-type domain-containing protein)
- laf-1 (ATP-dependent RNA helicase laf-1)
- lsm-1 (U6 snRNA-associated Sm-like protein LSm1)
- lsm-8 (U6 snRNA-associated Sm-like protein LSm8)
- mel-46 (ATP-dependent RNA helicase;Helicase C-terminal domain-containing protein)
- mina-1 (Messenger RNA-binding inhibitor of apoptosis 1)
- mps-1 (MiRP K channel accessory Subunit)
- mrpl-1 (39S ribosomal protein L1, mitochondrial)
- mrpl-12 (Mitochondrial Ribosomal Protein, Large)
- mrpl-13 (Ribosomal protein L13)
- mrps-7 (Small ribosomal subunit protein uS7m)
- mut-14 (RNA helicase)
- ncbp-1 (Nuclear cap-binding protein subunit 1)
- nos-1 (Nanos-type domain-containing protein)
- nos-2 (Nanos-type domain-containing protein)
- nova-1 (K Homology domain-containing protein;KH domain-containing protein)
- nyn-3 (RNase NYN domain-containing protein)
- pes-4 (K Homology domain-containing protein)
- pgl-1 (Guanyl-specific ribonuclease pgl-1)
- ptb-1 (RRM domain-containing protein)
- puf-12 (Pumilio domain-containing protein 12)
- rbd-1 (RRM domain-containing protein)
- rbm-25 (PWI domain-containing protein;RRM domain-containing protein)
- rde-12 (DEAD-box ATP-dependent RNA helicase rde-12)
- rege-1 (Endoribonuclease rege-1)
- rle-1 (Regulation of longevity by E3 ubiquitin-protein ligase)
- rnp-1 (RNA-binding protein rnp-1)
- rnp-7 (U1 small nuclear ribonucleoprotein 70 kDa)
- rpl-13A (Large ribosomal subunit protein uL13)
- rpl-24 (Large ribosomal subunit protein eL24)
- rpl-35 (Large ribosomal subunit protein uL29)
- rps-26 (Small ribosomal subunit protein eS26)
- rps-5 (Small ribosomal subunit protein uS7)
- rsp-2 (putative splicing factor, arginine/serine-rich 2)
- rsp-3 (putative splicing factor, arginine/serine-rich 3)
- rsp-4 (putative splicing factor, arginine/serine-rich 4)
- rsp-5 (putative splicing factor, arginine/serine-rich 5)
- rsp-6 (putative splicing factor, arginine/serine-rich 6)
- rsp-8 (RNA-binding protein;RRM domain-containing protein)
- sacy-1 (RNA helicase)
- sfa-1 (Branchpoint-bridging protein)
- smg-4 (UPF3 domain-containing protein)
- spn-4 (RRM domain-containing protein)
- spt-5 (Transcription elongation factor SPT5)
- ssb-1 (Lupus La protein)
- stau-1 (DRBM domain-containing protein)
- suf-1 (Suppressor of forked domain-containing protein)
- sup-46 (RRM domain-containing protein)
- sym-2 (RNA-binding protein sym-2;RRM domain-containing protein)
- thoc-2 (THO complex subunit 2)
- tofu-7 (K Homology domain-containing protein)
- utp-20 (DRIM domain-containing protein)
- vbh-1 (RNA helicase)
- vgln-1 (K Homology domain-containing protein)
- Y24D9B.1 (RNase NYN domain-containing protein)
- Y51H4A.13 (RNase NYN domain-containing protein)
- Y54G11A.3 (RNA helicase)
- Y57G11A.5 (RRM domain-containing protein)
- Y57G11C.36 (K Homology domain-containing protein)
- Y59E9AR.2 (RNase NYN domain-containing protein)
- Y59E9AR.8 (RNase NYN domain-containing protein)
- Y69A2AR.32 (K Homology domain-containing protein;KH domain-containing protein;Protein kinase domain-containing protein)
- ZK973.1 (S1 motif domain-containing protein)

Genes annotated directly: enables, IEA; IBA (9):
Y119D3B.12, luc-7L3, tiar-2, rbm-42, luc-7L, sftb-1, tiar-1, pcf-11, cdl-1

Genes annotated directly: enables, IEA (21):
ccch-1 ccch-2 casc-3 mex-1 mex-5 Y116A8C.19 cfim-1 pie-1 Y116A8C.20 oma-2 moe-3 snrp-3 dct-13 ccch-5 C35D6.4 T07F10.3 mex-6 Y60A9.3 F38C2.7 oma-1 pos-1

Complexes and other annotated entities (2):
- Nuclear cap-binding complex: enables, NAS PMID:8069914
- Rde-10/Rde-11 complex: enables, NAS PMID:22508728

Further genes annotated to more specific terms (50):
- angl-1 (Endonuclease/exonuclease/phosphatase domain-containing protein)
- B0334.18 (ncRNA)
- C31E10.t1 (tRNA-Gly)
- cpb-1 (Cytoplasmic polyadenylation element-binding protein 1)
- cpb-2 (Cytoplasmic polyadenylation element-binding protein 2)
- cpb-3 (Cytoplasmic polyadenylation element-binding protein 3)
- daz-1 (DAZ protein 1)
- DY3.t2 (tRNA)
- eif-3.D (Eukaryotic translation initiation factor 3 subunit D)
- eif-3.G (Eukaryotic translation initiation factor 3 subunit G)
- erfa-1 (Eukaryotic peptide chain release factor subunit 1)
- etr-1 (RRM domain-containing protein)
- exc-7 (RRM domain-containing protein)
- exos-7 (Ribosomal RNA-processing protein 42)
- exos-8 (Ribosomal RNA-processing protein 43)
- exos-9 (Exosome complex component RRP45)
- F08F1.t3 (tRNA-Leu)
- F23F12.15 (ncRNA)
- F39B2.3 (15-oxoprostaglandin 13-reductase)
- F52H3.10 (ncRNA)
- F53B6.t1 (tRNA-Lys)
- fbf-1 (Fem-3 mRNA-binding factor 1)
- fbf-2 (Fem-3 mRNA-binding factor 2)
- fubl-1 (K Homology domain-containing protein)
- fubl-2 (K Homology domain-containing protein)
- fubl-3 (K Homology domain-containing protein)
- fubl-4 (K Homology domain-containing protein)
- gla-3 (C3H1-type domain-containing protein)
- hrpa-1 (Heterogeneous nuclear ribonucleoprotein A1)
- hrpk-2 (KH domain-containing protein hrpk-2)
- imph-1 (K Homology domain-containing protein)
- larp-5 (HTH La-type RNA-binding domain-containing protein)
- M163.t1 (tRNA-Lys)
- mma-1 (Leucine-rich PPR motif-containing protein, mitochondrial)
- pab-2 (Polyadenylate-binding protein)
- puf-11 (PUM-HD domain-containing protein)
- puf-3 (PUM-HD domain-containing protein)
- puf-5 (Pumilio domain-containing protein 5)
- puf-6 (Pumilio domain-containing protein 6)
- puf-7 (Pumilio domain-containing protein 7)
- puf-8 (PUM-HD domain-containing protein)
- puf-9 (PUM-HD domain-containing protein)
- R05D3.8 (Putative RNA-binding protein R05D3.8)
- R148.t1 (tRNA-Tyr)
- rnp-9 (RRM domain-containing protein)
- sqd-1 (RRM domain-containing protein)
- sup-12 (RRM domain-containing protein)
- sup-26 (RRM domain-containing protein)
- T05C7.t1 (tRNA-Met)
- W01H2.4 (ncRNA)

GO term: mRNA binding
Binding to messenger RNA (mRNA), an intermediate molecule between DNA and protein. mRNA includes UTR and coding sequences, but does not contain introns.
Identifier: GO:0003729
Parent terms: is a RNA binding
Child terms with annotated genes: mRNA 3'-UTR binding (60); triplet codon-amino acid adaptor activity (11); mRNA 5'-UTR binding (2); mRNA cap binding (1); mRNA CDS binding (1); sequence-specific mRNA binding (1)
